Phenotype: Invasive fungal infection
Species: Homo sapiens
Database: Human Phenotype Ontology gene annotations
Description: Fungal infection characterized by invasion of host tissues.
Identifier: HP:0020101
Parent terms: is a Unusual fungal infection
Child terms with annotated genes: Invasive pulmonary aspergillosis (1); Severe Aspergillus infection (1)

Genes with this phenotype in their diseases (3):
- FOXN1 (forkhead box N1): T-cell immunodeficiency with thymic aplasia (ORPHA:83471, occasional)
- IKBKG (inhibitor of nuclear factor kappa B kinase regulatory subunit gamma): Hypohidrotic ectodermal dysplasia with immunodeficiency (ORPHA:98813, occasional)
- NFKBIA (NFKB inhibitor alpha): Hypohidrotic ectodermal dysplasia with immunodeficiency (ORPHA:98813, occasional)

Further genes annotated to more specific terms (2):
- AK2 (adenylate kinase 2)
- ITPR3 (inositol 1,4,5-trisphosphate receptor type 3)
